Disease: attention deficit hyperactivity disorder
Species: Danio rerio
Database: Alliance of Genome Resources disease annotations
Description: A specific developmental disorder that is characterized by co-existence of attentional problems and hyperactivity, with each behavior occurring infrequently alone and symptoms starting before seven years of age.
Identifier: DOID:1094
Synonyms: ADHD; attention deficit disorder; attention deficit disorders; attention deficit disorder with hyperactivity; attention deficit hyperactivity disorders; hyperactivity of childhood
Parent terms: is a Attention Deficit and Disruptive Behavior Disorders
Evidence codes: IEA electronic annotation; TAS traceable author statement

Associated genes (85):
- acp1 (acid phosphatase 1): implicated via orthology, IEA based on ACP1 (Hsa)
- adgre5b.3 (adhesion G protein-coupled receptor E5b, duplicate 3): implicated via orthology, IEA based on Cirl (Dme)
- adgrl1a (adhesion G protein-coupled receptor L1a): implicated via orthology, IEA based on Cirl (Dme)
- adgrl2a (adhesion G protein-coupled receptor L2a): implicated via orthology, IEA based on Cirl (Dme)
- adgrl2b.1 (adhesion G protein-coupled receptor L2b, tandem duplicate 1): implicated via orthology, IEA based on Cirl (Dme)
- adgrl3.1 (adhesion G protein-coupled receptor L3.1): implicated, TAS (zf3892) PMID:36400921; TAS (zf3892) PMID:40081232; TAS (zf3892) PMID:39953207 | implicated via orthology, IEA based on Adgrl3 (Mmu)
- adgrl4 (adhesion G protein-coupled receptor L4): implicated via orthology, IEA based on Cirl (Dme)
- adra2a (adrenoceptor alpha 2A): implicated via orthology, IEA based on ADRA2A (Hsa)
- appa (amyloid beta precursor protein a): implicated via orthology, IEA based on APP (Hsa)
- appb (amyloid beta precursor protein b): implicated via orthology, IEA based on APP (Hsa)
- ar (androgen receptor): implicated via orthology, IEA based on AR (Hsa)
- bace1 (beta-secretase 1): implicated via orthology, IEA based on BACE1 (Hsa)
- baiap2a (BAR/IMD domain containing adaptor protein 2a): implicated via orthology, IEA based on BAIAP2 (Hsa)
- baiap2b (BAR/IMD domain containing adaptor protein 2b): implicated via orthology, IEA based on BAIAP2 (Hsa)
- bdnf (brain derived neurotrophic factor): marker via orthology, IEA based on Bdnf (Rno)
- brinp1 (BMP/retinoic acid inducible neural specific 1): implicated via orthology, IEA based on Brinp1 (Mmu)
- caly (calcyon neuron specific vesicular protein): implicated via orthology, IEA based on CALY (Hsa)
- cdh2 (cadherin 2, type 1, N-cadherin (neuronal)): implicated via orthology, IEA based on CDH2 (Hsa), Cdh2 (Mmu)
- cdk5r1a (cyclin dependent kinase 5, regulatory subunit 1a (p35)): implicated via orthology, IEA based on Cdk5r1 (Mmu)
- cdk5r1b (cyclin dependent kinase 5, regulatory subunit 1b (p35)): implicated via orthology, IEA based on Cdk5r1 (Mmu)
- chrnb2 (cholinergic receptor, nicotinic, beta 2): implicated via orthology, IEA based on Chrnb2 (Mmu)
- comta (catechol-O-methyltransferase a): implicated via orthology, IEA based on COMT (Hsa)
- comtb (catechol-O-methyltransferase b): implicated via orthology, IEA based on COMT (Hsa)
- cry1a (cryptochrome circadian regulator 1a): implicated via orthology, IEA based on Cry1 (Mmu)
- cry1b (cryptochrome circadian regulator 1b): implicated via orthology, IEA based on Cry1 (Mmu)
- csnk1da (casein kinase 1, delta a): implicated via orthology, IEA based on Csnk1d (Mmu)
- csnk1db (casein kinase 1, delta b): implicated via orthology, IEA based on Csnk1d (Mmu)
- dbh (dopamine beta-hydroxylase (dopamine beta-monooxygenase)): implicated via orthology, IEA based on DBH (Hsa)
- dcdc2b (doublecortin domain containing 2B): implicated via orthology, IEA based on DCDC2 (Hsa)
- dock3 (dedicator of cytokinesis 3): implicated via orthology, IEA based on DOCK3 (Hsa)
- drd4-rs (dopamine receptor D4 related sequence): marker via orthology, IEA based on DRD4 (Hsa), Drd4 (Rno) | implicated via orthology, IEA based on DRD4 (Hsa)
- drd4a (dopamine receptor D4a): implicated via orthology, IEA based on DRD4 (Hsa) | marker via orthology, IEA based on DRD4 (Hsa)
- drd4b (dopamine receptor D4b): implicated via orthology, IEA based on DRD4 (Hsa) | marker via orthology, IEA based on DRD4 (Hsa), Drd4 (Rno)
- drd5a (dopamine receptor D5a): implicated via orthology, IEA based on DRD5 (Hsa)
- dre-mir-96 (microRNA 96): implicated via orthology, IEA based on MIR96 (Hsa)
- fbxo25 (F-box protein 25): implicated via orthology, IEA based on CG11658 (Dme)
- fbxo32 (F-box protein 32): implicated via orthology, IEA based on CG11658 (Dme)
- foxp2 (forkhead box P2): implicated via orthology, IEA based on FOXP2 (Hsa)
- git1 (GIT ArfGAP 1): implicated via orthology, IEA based on GIT1 (Hsa), Git1 (Mmu)
- gnb5a (G protein subunit beta 5a): implicated via orthology, IEA based on GNB5 (Hsa)
- gnb5b (G protein subunit beta 5b): implicated via orthology, IEA based on GNB5 (Hsa)
- grin2ba (glutamate ionotropic receptor NMDA type subunit 2B a): marker via orthology, IEA based on Grin2b (Rno)
- grin2bb (glutamate ionotropic receptor NMDA type subunit 2B b): marker via orthology, IEA based on Grin2b (Rno)
- grin3a (glutamate ionotropic receptor NMDA type subunit 3A): marker via orthology, IEA based on Grin3a (Rno)
- grm8a (glutamate metabotropic receptor 8a): implicated via orthology, IEA based on GRM8 (Hsa)
- grm8b (glutamate metabotropic receptor 8b): implicated via orthology, IEA based on GRM8 (Hsa)
- hmgcra (3-hydroxy-3-methylglutaryl-CoA reductase a): implicated via orthology, IEA based on HMGCR (Hsa)
- hmgcrb (3-hydroxy-3-methylglutaryl-CoA reductase b): implicated via orthology, IEA based on HMGCR (Hsa)
- htr1b (5-hydroxytryptamine receptor 1B): implicated via orthology, IEA based on HTR1B (Hsa)
- lgals3a (galectin 3a): marker via orthology, IEA based on Lgals3 (Rno)
- lgals3b (galectin 3b): marker via orthology, IEA based on Lgals3 (Rno)
- mef2aa (myocyte enhancer factor 2aa): implicated via orthology, IEA based on Mef2 (Dme)
- mef2ab (myocyte enhancer factor 2ab): implicated via orthology, IEA based on Mef2 (Dme)
- mef2b (myocyte enhancer factor 2b): implicated via orthology, IEA based on Mef2 (Dme)
- mef2ca (myocyte enhancer factor 2ca): implicated via orthology, IEA based on Mef2 (Dme)
- mef2cb (myocyte enhancer factor 2cb): implicated via orthology, IEA based on Mef2 (Dme)
- mef2d (myocyte enhancer factor 2d): implicated via orthology, IEA based on Mef2 (Dme)
- mid1ip1l (MID1 interacting protein 1, like): implicated via orthology, IEA based on Thrsp (Mmu)
- mmp9 (matrix metallopeptidase 9): marker via orthology, IEA based on MMP9 (Hsa)
- mthfr (methylenetetrahydrofolate reductase (NAD(P)H)): implicated via orthology, IEA based on MTHFR (Hsa)
- nf1a (neurofibromin 1a): implicated via orthology, IEA based on Nf1 (Dme)
- nf1b (neurofibromin 1b): implicated via orthology, IEA based on Nf1 (Dme)
- nr3c1 (nuclear receptor subfamily 3, group C, member 1 (glucocorticoid receptor)): marker via orthology, IEA based on Nr3c1 (Rno)
- ntrk2a (neurotrophic tyrosine kinase, receptor, type 2a): marker via orthology, IEA based on Ntrk2 (Rno)
- per1a (period circadian clock 1a): implicated via orthology, IEA based on Per1 (Mmu)
- per1b (period circadian clock 1b): implicated, TAS (sus001Tg) PMID:29157002; TAS (sus001Tg) PMID:25673850 | implicated via orthology, IEA based on Per1 (Mmu)
- slc6a2 (solute carrier family 6 member 2): implicated via orthology, IEA based on DAT (Dme)
- slc6a3 (solute carrier family 6 member 3): implicated via orthology, IEA based on DAT (Dme), SLC6A3 (Hsa), Slc6a3 (Mmu)
- slc6a4a (solute carrier family 6 member 4a): implicated via orthology, IEA based on SLC6A4 (Hsa)
- slc6a4b (solute carrier family 6 member 4b): implicated via orthology, IEA based on SLC6A4 (Hsa)
- snap25a (synaptosome associated protein 25a): implicated via orthology, IEA based on Snap25 (Mmu)
- snap25b (synaptosome associated protein 25b): implicated via orthology, IEA based on Snap25 (Mmu)
- tacr1a (tachykinin receptor 1a): implicated via orthology, IEA based on Tacr1 (Mmu)
- tacr1b (tachykinin receptor 1b): implicated via orthology, IEA based on Tacr1 (Mmu)
- thrb (thyroid hormone receptor beta): implicated via orthology, IEA based on THRB (Hsa), Thrb (Mmu)
- thrsp (thyroid hormone responsive): implicated via orthology, IEA based on Thrsp (Mmu)
- tph1a (tryptophan hydroxylase 1 (tryptophan 5-monooxygenase) a): implicated via orthology, IEA based on TPH1 (Hsa)
- tph1b (tryptophan hydroxylase 1b): implicated via orthology, IEA based on TPH1 (Hsa)
- tph2 (tryptophan hydroxylase 2 (tryptophan 5-monooxygenase)): implicated via orthology, IEA based on TPH2 (Hsa)
- usta (uronyl 2-sulfotransferase a): implicated via orthology, IEA based on UST (Hsa)
- vegfaa (vascular endothelial growth factor Aa): marker via orthology, IEA based on Vegfa (Rno)
- vegfab (vascular endothelial growth factor Ab): marker via orthology, IEA based on Vegfa (Rno)
- vps4a (vacuolar protein sorting 4 homolog A): implicated via orthology, IEA based on Vps4 (Dme)
- vps4b (vacuolar protein sorting 4 homolog B): implicated via orthology, IEA based on Vps4 (Dme)
- zmp:0000000625 (zmp:0000000625): implicated via orthology, IEA based on Cdh2 (Mmu)
